Gene set: Blastoma
Species: Homo sapiens
Database: Enrichr library Rare Diseases AutoRIF ARCHS4 Predictions
Set type: genes associated with a disease
Resource: https://amp.pharm.mssm.edu/geneshot/

Genes (200):
ABCC1, ACIN1, AHCY, ALDH18A1, ALYREF, ANAPC1, ANKRD52, AP3D1, APH1A, ARFGEF2, ARHGAP11A, ASXL1, ATP1A1, ATXN2L, BAG6, BLTP2, CAD, CALR, CAPRIN1, CARM1, CCAR2, CHD4, CHERP, CLUH, CMTR1,
CNOT1, CPSF7, CTNND1, DAZAP1, DDB1, DDX42, DDX54, DHX15, DHX37, DHX38, DHX9, DIDO1, DOT1L, E2F1, EEF2, EIF3B, EIF3C, EIF4G1, EIF4H, EPOP, ERF, ESPL1, ETF1, FBXL19, FOXM1,
FUBP3, FUS, GANAB, GATAD2A, GCN1, GLUD1, GTF3C1, HASPIN, HCFC1, HDGF, HDLBP, HEATR1, HIRA, HNRNPA3, HNRNPAB, HNRNPF, HNRNPL, HNRNPM, HNRNPU, HNRNPUL1, HSPD1, HTT, HUWE1, HYOU1, ILF3,
INCENP, INTS1, IPO4, IPO5, IPO7, KDM5C, KHNYN, KHSRP, KIFC1, KPNB1, LARP1, LMNB1, LMNB2, LONP1, LRP5, LRPPRC, LRRC59, MCM2, MCM3, MCM4, MCM5, MLEC, MOGS, MYBBP1A, MYBL2,
MYO1E, NACC1, NCAPD2, NCAPG2, NECTIN2, NOMO1, NONO, NOP14, NOP9, NSD2, NSUN2, NUP153, NUP188, NUP205, P4HB, PABPC4, PDIA4, PDIA6, PES1, PHRF1, PI4K2B, PIP5K1A, PLAGL2, PLCB3, POLD1,
POM121, PPM1G, PPRC1, PRKCSH, PRKDC, PRPF19, PRPF8, PRRC2A, PSMD3, PTBP1, RAB35, RAD23B, RAVER1, RBM12, RCC2, RFWD3, RPTOR, RRBP1, RRP1B, SEC61A1, SENP3, SEPTIN9, SERBP1, SF3B3, SFPQ,
SLC39A14, SLC39A7, SLC4A2, SLC7A1, SMARCD1, SMG5, SMPD4, SND1, SNRNP200, SPAG5, SPINDOC, SRC, SRCAP, SREBF2, SRRT, SRSF1, SSRP1, STIP1, STK24, SUPT6H, SURF4, SZRD1, TAF15, TCF20, TCF3,
TICRR, TJP2, TM9SF4, TMPO, TOPBP1, TPX2, TRAF7, TRIM28, TRIP10, TRIP12, TRRAP, U2AF2, UBE2Z, UBP1, UBR4, UBTF, UPF1, USP7, VARS1, VAV2, VCP, WDR5, XPO1, YBX1, ZDHHC5
